Organism: Homo sapiens
Source: miEAA, NPInter mature

microRNAs (2):
hsa-miR-124-3p, hsa-miR-744-3p

microRNA set: SRGAP1
